DCTN4 (Homo sapiens): relations recorded in curated interaction databases

DCTN4 interacts with AATK (IntAct/BioGRID) [PMID 35384245]; ABRA (BioGRID) [PMID 33961781]; ACACA (BioGRID) [PMID 28718761]; ACTB (IntAct/BioGRID) [PMID 26496610, 34079125, 35271311]; ACTC1 (BioGRID) [PMID 30890647]; ACTG1 (BioGRID) [PMID 28718761, 35271311]; ACTR10 (IntAct/BioGRID) [PMID 22863883, 22939629, 26344197, 28718761, 32296183]; ACTR1A (IntAct/BioGRID/HPRD) [PMID 10671518, 20360068, 22863883, 26344197, 28718761, 33961781 and 2 more]; ACTR1B (IntAct/BioGRID) [PMID 22863883, 26186194, 26344197, 28514442, 28718761, 33961781]; AKAP10 (BioGRID) [PMID 22863883]; AKR7A2 (BioGRID) [PMID 33961781]; ALDH1B1 (BioGRID) [PMID 28718761]; ANK2 (IntAct) [PMID 19109891]; ARMC8 (BioGRID) [PMID 29911972]; ATP7B (BioGRID/HPRD) [PMID 16554302]; BAP1 (BioGRID) [PMID 35446349]; BICD1 (BioGRID) [PMID 28718761]; BMERB1 (IntAct/BioGRID) [PMID 28514442, 33961781]; BRCA1 (BioGRID) [PMID 34591612]; BRD2 (BioGRID) [PMID 30554943]; BRDT (BioGRID) [PMID 30554943]; BTF3 (BioGRID) [PMID 33644029]; C4BPB (IntAct/BioGRID) [PMID 26186194, 28514442, 33961781]; CALCOCO2 (IntAct/BioGRID) [PMID 25416956]; CALD1 (BioGRID) [PMID 28718761].
DCTN4 interacts with CAPZA1 (BioGRID) [PMID 26344197, 28718761, 33961781]; CAPZA2 (IntAct/BioGRID) [PMID 26186194, 26344197, 26496610, 28514442, 33961781]; CAPZB (BioGRID) [PMID 26344197, 28718761, 33961781, 35271311]; CCL4 (BioGRID) [PMID 33961781]; CCL4L1 (BioGRID) [PMID 33961781]; CCL4L2 (BioGRID) [PMID 33961781]; CFTR (IntAct) [PMID 29924966, 31324722, 36012204]; CHD4 (BioGRID) [PMID 35831314]; CLASP1 (BioGRID) [PMID 35271311]; CLIP1 (BioGRID) [PMID 35271311]; CSPP1 (IntAct/BioGRID) [PMID 26186194, 28514442]; DBNL (BioGRID) [PMID 35831314]; DCTN1 (IntAct/BioGRID/HPRD) [PMID 10671518, 26344197, 26638075, 27173435, 28514442, 28718761 and 3 more]; DCTN2 (IntAct/BioGRID/HPRD) [PMID 10671518, 22863883, 26186194, 26344197, 27173435, 28514442 and 4 more]; DCTN3 (BioGRID/HPRD) [PMID 10671518, 28718761]; DCTN5 (BioGRID) [PMID 26344197, 33961781]; DCTN6 (IntAct/BioGRID) [PMID 26344197, 28514442, 33961781]; DEFB127 (IntAct/BioGRID) [PMID 28514442, 33961781]; DNAJC7 (BioGRID) [PMID 28718761]; DUSP13A (BioGRID) [PMID 27432908]; DUSP13B (BioGRID) [PMID 27432908]; DYNC1H1 (IntAct/BioGRID) [PMID 26496610, 28718761]; DYNC1I1 (BioGRID) [PMID 28718761]; DYNC1I2 (BioGRID) [PMID 28718761, 34079125, 35271311]; DYNC1LI1 (BioGRID) [PMID 35271311].
DCTN4 interacts with DYNLL1 (BioGRID) [PMID 35271311]; ECPAS (BioGRID) [PMID 28718761]; EGLN3 (BioGRID) [PMID 26972000]; EIF4G1 (BioGRID) [PMID 26344197]; ESR2 (BioGRID) [PMID 29509190]; FAM120A (BioGRID) [PMID 35831314]; FBXO32 (BioGRID) [PMID 33462405]; FHIP1B (IntAct) [PMID 34882091]; FOXA1 (BioGRID) [PMID 30572598]; GANAB (BioGRID) [PMID 35831314]; GOLGA2 (IntAct/BioGRID) [PMID 21516116, 25416956, 26871637]; GPS2 (IntAct/BioGRID) [PMID 26186194, 28514442]; GSN (BioGRID) [PMID 33961781]; HDAC1 (BioGRID) [PMID 35831314]; HDAC2 (BioGRID) [PMID 30737378, 35831314]; HLCS (BioGRID) [PMID 28718761]; HMG20A (BioGRID) [PMID 26871637]; HNF4A (BIND) [PMID 14988562]; HNRNPU (BioGRID) [PMID 35831314]; HSPH1 (BioGRID) [PMID 28718761]; HTT (IntAct) [PMID 32814053]; HULC (BioGRID) [PMID 32572027]; INS (BioGRID) [PMID 32457219]; KBTBD4 (BioGRID) [PMID 33417871]; KLHL2 (IntAct/BioGRID) [PMID 28514442, 33961781].
DCTN4 interacts with KPNA2 (BioGRID) [PMID 35831314]; LRRK2 (IntAct) [PMID 31046837]; MAPK14 (BioGRID) [PMID 36736316]; MAPK8IP3 (IntAct/BioGRID) [PMID 28514442, 33961781]; MAPRE1 (BioGRID) [PMID 34079125, 35271311]; MAX (BIND) [PMID 12808131]; MCCC1 (BioGRID) [PMID 28718761]; MCM4 (BioGRID) [PMID 35831314]; MED22 (BioGRID) [PMID 33961781]; MEN1 (BioGRID) [PMID 35850772]; MIS18A (IntAct/BioGRID) [PMID 28514442, 33961781]; MSH6 (BioGRID) [PMID 35831314]; MTUS2 (IntAct/BioGRID) [PMID 21516116, 25416956]; MYC (BIND/BioGRID) [PMID 12808131, 29467282]; MYH10 (BioGRID) [PMID 35831314]; N4BP2L1 (BioGRID) [PMID 33961781]; NASP (BioGRID) [PMID 35831314]; NIN (BioGRID) [PMID 28718761]; NINL (BioGRID) [PMID 26485645]; NTRK1 (BioGRID) [PMID 25921289]; PAFAH1B1 (BioGRID) [PMID 34079125]; PCCA (BioGRID) [PMID 28718761]; PCCB (BioGRID) [PMID 28718761]; PDGFD (IntAct/BioGRID) [PMID 28514442, 33961781]; PLEKHA4 (BioGRID) [PMID 31091453].
DCTN4 interacts with PNMA1 (IntAct/BioGRID) [PMID 25416956]; POLR2B (BioGRID) [PMID 28718761]; PRKCSH (BioGRID) [PMID 35831314]; PRKN (BioGRID) [PMID 35256949, 35509820]; PRMT1 (BioGRID) [PMID 35831314]; PRMT5 (BioGRID) [PMID 35831314]; PXN (BIND) [PMID 15163412]; RAB11A (IntAct/BioGRID) [PMID 29568061]; RAB5A (IntAct/BioGRID) [PMID 31980649]; RAB7A (BioGRID) [PMID 34432599]; RBBP4 (BioGRID) [PMID 35831314]; RIC8A (IntAct/BioGRID) [PMID 28514442]; RIGI (BioGRID) [PMID 32513696]; RNF181 (BioGRID) [PMID 29511261]; RPL28 (BioGRID) [PMID 28718761]; RPS19BP1 (IntAct/BioGRID) [PMID 28514442]; SEH1L (BioGRID) [PMID 22863883]; SF3B2 (BioGRID) [PMID 35831314]; SHMT2 (BioGRID) [PMID 28718761]; SMARCC1 (BioGRID) [PMID 35831314]; SMC2 (BioGRID) [PMID 35831314]; SMC4 (BioGRID) [PMID 35831314]; TAF1 (BIND) [PMID 12808131]; TIMM50 (BioGRID) [PMID 28718761]; TNPO1 (BioGRID) [PMID 35271311].
DCTN4 interacts with TOP3B (BioGRID) [PMID 34709727]; TRIM14 (BioGRID) [PMID 29053956]; TRIM25 (BioGRID) [PMID 29117863]; TRIM28 (BioGRID) [PMID 29955894]; TRIM67 (BioGRID) [PMID 36215168]; TUBB4B (BioGRID) [PMID 35271311]; TWF1 (IntAct/BioGRID) [PMID 20360068, 32707033]; UQCRH (IntAct/BioGRID) [PMID 28514442]; USP15 (BioGRID) [PMID 35831314]; ZC3HAV1 (BioGRID) [PMID 28718761]; ZRANB1 (BioGRID) [PMID 35944360].